# Memory CD8+ T Cell, Ovary, Ovarian Cancer

Organism: Homo sapiens
Source: CellMarker 2.0
Tissue: Ovary
Condition: Ovarian Cancer

Marker genes (3):
- CD45RO: experiment (PMID 32193378)
- CD8A (CD8 subunit alpha): experiment (PMID 32193378)
- CD3D (CD3 delta subunit of T-cell receptor complex): experiment (PMID 32193378)

Cell Ontology: CL:0000909
Papers: Immunogenomic profiling determines responses to combined PARP and PD-1 inhibition in ovarian cancer. Nature communications 2020 (PMID 32193378)
